Organism: Mus musculus
Source: Mouse Genome Informatics, Mammalian Phenotype annotations of single-gene genotypes

Genes whose perturbation gives this phenotype (25):
- Akr1b1 (aldo-keto reductase family 1 member B): Akr1b1<tm1Tona>/Akr1b1<tm1Tona> PMID:11032718
- Bbs4 (Bardet-Biedl syndrome 4): Bbs4<Gt1Nk>/Bbs4<Gt1Nk> PMID:16794820
- Casr (calcium-sensing receptor): Casr<tm1Ces>/Casr<tm1Ces> PMID:7493018; Casr<tm1Ces>/Casr<+> PMID:7493018
- Cul3 (cullin 3): Cul3<tm1.1Arte>/Cul3<+> PMID:26286618
- Cxcr2 (C-X-C motif chemokine receptor 2): Cxcr2<tm1a(EUCOMM)Wtsi>/Cxcr2<+>
- Cyb561 (cytochrome b-561): Cyb561<tm1a(EUCOMM)Wtsi>/Cyb561<tm1a(EUCOMM)Wtsi>
- Dbn1 (drebrin 1): Dbn1<tm1b(KOMP)Wtsi>/Dbn1<+>
- Dph6 (diphthamine biosynthesis 6): Dph6<tm1a(KOMP)Wtsi>/Dph6<tm1a(KOMP)Wtsi>
- Dynlrb2 (dynein light chain roadblock-type 2): Dynlrb2<tm1a(KOMP)Wtsi>/Dynlrb2<+>
- Ifih1 (interferon induced with helicase C domain 1): Ifih1<em1(IMPC)Wtsi>/Ifih1<em1(IMPC)Wtsi>
- Ints12 (integrator complex subunit 12): Ints12<tm1a(EUCOMM)Wtsi>/Ints12<+>
- Kcne2 (potassium voltage-gated channel, Isk-related subfamily, gene 2): Kcne2<tm1a(EUCOMM)Wtsi>/Kcne2<tm1a(EUCOMM)Wtsi>; Kcne2<tm1a(EUCOMM)Wtsi>/Kcne2<tm1a(EUCOMM)Wtsi> PMID:25127743
- Klhl18 (kelch-like 18): Klhl18<tm1a(KOMP)Wtsi>/Klhl18<tm1a(KOMP)Wtsi>
- Lonrf3 (LON peptidase N-terminal domain and ring finger 3): Lonrf3<tm1a(KOMP)Wtsi>/Y
- Nr0b1 (nuclear receptor subfamily 0, group B, member 1): Nr0b1<em2(IMPC)Wtsi>/Y
- Pfn1 (profilin 1): Pfn1<tm1a(EUCOMM)Wtsi>/Pfn1<+>
- Rhbdf2 (rhomboid 5 homolog 2): Rhbdf2<em1(IMPC)Wtsi>/Rhbdf2<em1(IMPC)Wtsi>
- S100b (S100 protein, beta polypeptide, neural): S100b<tm1a(EUCOMM)Wtsi>/S100b<tm1a(EUCOMM)Wtsi>
- Sgms1 (sphingomyelin synthase 1): Sgms1<tm1a(EUCOMM)Wtsi>/Sgms1<tm1a(EUCOMM)Wtsi>
- Slc12a1 (solute carrier family 12, member 1): Slc12a1<urehr3>/Slc12a1<urehr3> PMID:20219826
- Slc20a2 (solute carrier family 20, member 2): Slc20a2<tm1a(EUCOMM)Wtsi>/Slc20a2<tm1a(EUCOMM)Wtsi>
- Slc2a9 (solute carrier family 2 (facilitated glucose transporter), member 9): Slc2a9<tm1.2Thor>/Slc2a9<tm1.2Thor> PMID:19706426; Slc2a9<tm1.2Thor>/Slc2a9<+> PMID:19706426
- Tead3 (TEA domain family member 3): Tead3<tm1a(EUCOMM)Wtsi>/Tead3<tm1a(EUCOMM)Wtsi>
- Trmt10a (tRNA methyltransferase 10A): Trmt10a<tm1a(EUCOMM)Wtsi>/Trmt10a<tm1a(EUCOMM)Wtsi> PMID:23870131
- Trrap (transformation/transcription domain-associated protein): Trrap<tm1a(EUCOMM)Wtsi>/Trrap<+>

Further genes annotated to more specific terms (1):
Xk

Phenotype: increased circulating magnesium level
an elevation in the blood concentration of magnesium
Identifier: MP:0010092
Synonyms: elevated circulating magnesium level; hypermagnesaemia; hypermagnesemia
Parent terms: is a abnormal circulating magnesium level; is a increased magnesium level
Child terms with annotated genes: increased erythrocyte magnesium level (1)
